CHAMP1 (chromosome alignment maintaining phosphoprotein 1)
Homo sapiens, ChEA3 tissue library, lung

Content: genes co-expressed with the factor in samples of this tissue

Co-expressed genes (300):
TFDP1, IPO5, SMARCD1, TUBB, CBX1, SCRN1, TSLIG3A, GPRIN1, UBFD1, FAM168B, TMEM201, CAPRIN1, YKT6, TYMS, PFN2, SLC7A1, ICMT, NT5DC2, YWHAG, E2F7, SMIM13, CENPO, FEN1, TEX261, CKAP2,
CDC25A, SEPTIN8, CKAP5, GANAB, PRRC2A, WIZ, TEAD1, ASIC1, FJX1, HNRNPUL2-BSCL2, LARP1, SPINDOC, FGD1, SGCB, DIRAS1, UCK2, CARM1, QSOX2, DPYSL4, DTL, TCF3, SMARCB1, TIMELESS, FOXM1, LRRC59,
SMG8, DROSHA, RTL6, SEC61A1, ELOVL4, DBN1, ANKRD52, NUCLEOLIN, PIANP, SIGMAR1, SV2A, SYNCRIP, CDCA5, INCENP, SMC1A, KIF7, MTA2, ZWINT, CHAF1A, CACNA2D1, HNRNPAB, EIF3A, GNB3, HDAC2, POFUT1,
FANCI, ZMYND19, LMNB1, BAZ1B, CUL4A, ZBTB39, TTYH3, SMPD4, PIK3R2, LLGL1, NCAPD3, FBXO5, ZBTB12, FAM171A2, RP11-73M18.2, COPG2, RRM1, NUP188, FAF2, ZKSCAN2, BUB1B, CANT1, ZFP91, NONO, PSAT1,
MAGED4B, ARSJ, NCOA5, NCDN, OCRL, CKAP2L, TCF19, FMN2, AP2A1, DHX33, SAE1, POP1, ALDH18A1, PTBP1, PRKACA, LMNB2, BRSK1, ELK1, CTB-50L17.10, MARCKSL1, SHMT2, EPRS1, PTPN11, UBA1, POGLUT2,
TRAM2, RAB35, MTNAP1, MCM2, CDH24, KLC2, ULBP3, CS, ELOVL2, FBXO10, PAICS, MEX3A, RAD23B, MCM4, DRP2, UBE2Q1, AC011290.5, GARS1, APEX1, CIZ1, SSRP1, SUPT16H, HTATSF1, BACE1, PRPF19,
BOD1, NCS1, MPP2, RRP1B, PCDHGB1, NUDT11, DCTN1, SPAG5, PCDHGB5, EIF4G1, HIRA, PARP1, PPM1AP1, GTSE1, PCDHGA7, ESPL1, MACROH2A2, TMEM237, POM121, NOMO1, CHERP, FKBP10, CDK8, WNT5A, NEMP1,
SNRNP200, GPX8, ARCN1, RP11-381E24.1, PPP5C, AFAP1, IPO9, MAP6D1, ZCCHC3, UBQLN4, TCP1, TRIM28, YBX1, HNRNPA3, ZNF703, MYPOP, KHSRP, CLPTM1, CDC45, ARHGDIA, PRMT5, U2AF2, WASF1, SLC25A22, ZNF777,
SMARCC1, PRC1, RIMOC1, VARS1, NXPH4, TCAF1, CBX2, KHDRBS1, CNOT3, PLK1, SALL1, SLC39A6, CRACD, TLCD3A, CABLES2, DHX9, ENTREP3, SCAF1, SNRPA, GPR176, MEX3B, MFGE8, KIF4A, HNRNPA0, ANKRD13B,
NLGN2, CLIP3, ATAD3A, LSM14B, H2AX, MAP1B, ADGRB2, AC008522.1, IPO7, HCN3, NIPA2, EMC1, SLC1A5, NABP2, POPDC3, GCN1, POLA2, DHFR, GTF3C1, KDELR1, METTL13, P3H3, RGMB, URB2, SEPTIN11,
SH2D5, FMC1-LUC7L2, HNRNPL, ZDHHC5, MEN1, C11orf24, MARVELD1, XXYLT1, RAB34, JADE3, KIFBP, FSCN1, ARHGAP11A, VPS37D, ERLIN1, LDOC1, SAMD1, FAM171A1, TNPO2, MAST2, UHRF1, CCDC86, SPDL1, RACGAP1, LYSMD1,
PELP1, RBFOX2, FBN2, GPRASP2, FZD7, RAC3, TARS1, TPBG, SUPT6H, CPSF4, KIRREL1, SEPHS1, WASHC5, SCML2, KDM1A, THAP10, ASNS, GNB1, LRRC42, SF3A2, PATL1, EIF4G2, KIFC1, DLST, CNTNAP1
